GO term: calcium-dependent cell-cell adhesion
Species: Canis lupus familiaris
Database: Gene Ontology annotations
Description: The attachment of one cell to another cell via adhesion molecules that require the presence of calcium for the interaction.
Identifier: GO:0016339
Parent terms: is a cell-cell adhesion
Aspect: biological process
Evidence codes: IBA biological aspect of ancestor; IEA electronic annotation

Genes annotated directly (1):
- PCDH12 (protocadherin 12): involved in, IBA

Genes annotated directly: involved in, IBA; IEA (19):
- CDH7 (cadherin 7)
- CDH5 (cadherin 5)
- CDH18 (cadherin 18)
- LOC489647 (cadherin-1-like)
- CDH24 (cadherin 24)
- CDH4 (cadherin 4)
- CDH26 (cadherin 26)
- CDH20 (cadherin 20)
- CDH10 (cadherin 10)
- CDH1 (cadherin 1)
- CDH8 (cadherin 8)
- CDH19 (cadherin 19)
- CDH12 (cadherin 12)
- CDHR1 (cadherin related family member 1)
- CDH22 (cadherin 22)
- CDH9 (cadherin 9)
- CDH13 (cadherin 13)
- CDH11 (cadherin 11)
- CDH2 (cadherin 2)

Genes annotated directly: involved in, IEA (8):
- CDH15 (cadherin 15)
- CDH16 (cadherin 16)
- CDH17 (cadherin 17)
- CDH3 (cadherin 3)
- CDH6 (cadherin 6)
- FAT4 (FAT atypical cadherin 4)
- NLGN1 (neuroligin 1)
- SELL (selectin L)
